Organism: Drosophila melanogaster
Source: FlyEnrichr library GO Biological Process 2018
Set type: genes annotated to a Gene Ontology biological process

Genes (75):
- Kat60 (Katanin 60)
- aust (australin)
- Hira (hira)
- pim (pimples)
- Cap-D2 (CAP-D2 condensin subunit)
- Mink (Mitotic spindle and nuclear protein)
- Nnf1a (Nnf1a)
- Cenp-C (Centromeric protein-C)
- cana (CENP-ana)
- ncd (non-claret disjunctional)
- Spc25 (Spc25)
- bel (belle)
- Slbp (Stem-loop binding protein)
- cmet (CENP-meta)
- spas (spastin)
- dmt (dalmatian)
- barr (barren)
- Yeti (yeti)
- sls (sallimus)
- Mgtor (Megator)
- Klp67A (Kinesin-like protein at 67A)
- RfC4 (Replication factor C subunit 4)
- Zw10 (Zeste-white 10)
- gammaTub37C (gamma-Tubulin at 37C)
- aub (aubergine)
- Nuf2 (Nuf2)
- glu (gluon)
- Orc2 (Origin recognition complex subunit 2)
- mst (misato)
- san (separation anxiety)
- Rok (Rho kinase)
- luna (luna)
- nudE (nudE)
- Cap-G (Chromosome associated protein G)
- neb (nebbish)
- Mis12 (Mis12)
- Fign (Fidgetin)
- cid (centromere identifier)
- Eb1 (Eb1)
- Klp10A (Kinesin-like protein at 10A)
- prod (proliferation disrupter)
- Lhr (Lethal hybrid rescue)
- Nipped-B (Nipped-B)
- pds5 (precocious dissociation of sisters 5)
- RecQ5 (RecQ5 helicase)
- corto (corto)
- Top2 (Topoisomerase 2)
- borr (borealin-related)
- SA1 (Stromalin 1)
- Sse (Separase)
- vtd (verthandi)
- thr (three rows)
- eco (Establishment of cohesion)
- Orc5 (Origin recognition complex subunit 5)
- Cap-D3 (Chromosome associated protein D3)
- Hmr (Hybrid male rescue)
- vas (vasa)
- ball (ballchen)
- ph-p (polyhomeotic proximal)
- Invadolysin (invadolysin)
- Nnf1b (Nnf1b)
- chb (chromosome bows)
- aurB (aurora B)
- Su(var)2-HP2 (Su(var)2-HP2)
- spn-E (spindle E)
- rod (rough deal)
- CycB (Cyclin B)
- Rpn10 (Regulatory particle non-ATPase 10)
- msps (mini spindles)
- Kmn1 (kinetochore Mis12-Ndc80 network component 1)
- gammaTub23C (gamma-Tubulin at 23C)
- Pp1-87B (Protein phosphatase 1 at 87B)
- CycA (Cyclin A)
- Ndc80 (Ndc80)
- eIF4E1 (eukaryotic translation initiation factor 4E1)

Set: mitotic sister chromatid segregation (GO:0000070)
